Organism: Homo sapiens
Source: Enrichr library PFOCR Pathways 2023
Set type: genes read from a pathway figure of a published paper
Resource: https://pfocr.wikipathways.org/

Genes (18):
ASAH1, ASAH2, C5, CERK, GBA1, GBA2, ORMDL1, ORMDL2, ORMDL3, SGMS1, SGMS2, SGPL1, SMPD1, SMPD2, SMPD3, SMPD4, TCN1, UGCG

Set: PMC5929433 F1
Study: PMC5929433
